GO term: sulfite reductase complex (NADPH)
Species: Candida albicans SC5314
Database: Gene Ontology annotations
Description: A multisubunit iron flavoprotein, which in yeast is composed of 2 alpha and 2 beta subunits. Catalyzes the reduction of sulfite to sulfide.
Identifier: GO:0009337
Synonyms: sulphite reductase complex (NADPH)
Parent terms: is a intracellular protein-containing complex; is a catalytic complex
Aspect: cellular component
Evidence codes: IBA biological aspect of ancestor

Genes annotated directly (1):
- ECM17 (sulfite reductase (NADPH) subunit beta): part of, IBA
